Organism: Xenopus tropicalis
Source: Alliance of Genome Resources disease annotations
Evidence codes: IEA electronic annotation

Associated genes (1):
- znf335 (zinc finger protein 335): implicated via orthology, IEA based on ZNF335 (Hsa)

Disease: primary autosomal recessive microcephaly 10
A primary autosomal recessive microcephaly that has material basis in homozygous or compound heterozygous mutation in the ZNF335 gene on chromosome 20q13.
Identifier: DOID:0070294
Synonyms: MCPH10; MICROCEPHALIC PRIMORDIAL DWARFISM DUE TO ZNF335 DEFICIENCY; ZNF335-RELATED CONDITION
Parent terms: is a autosomal recessive primary microcephaly
